GO Molecular Function Annotations 2025
Organism: Homo sapiens
Source: Harmonizome
curated annotations of genes with molecular functions

SLC6A2, SLC6A3 (dopamine:sodium symporter activity; Catalysis of the transfer of a solute or solutes from one side of a membrane to the other according to the reaction: dopamine(out) + Na+(out) = dopamine(in) + Na+(in). (Gene Ontology, GO_0005330))
IL20 (interleukin-20 receptor binding; Interacting selectively and non-covalently with the interleukin-20 receptor. (Gene Ontology, GO_0045517))
CYP8B1 (sterol 12-alpha-hydroxylase activity; Catalysis of the reaction: a steroid + donor-H2 + O2 = 12-alpha-hydroxysteroid + H2O. (Gene Ontology, GO_0008397))
APRT, PPY, PYGL (purine nucleobase binding; Interacting selectively and non-covalently with a purine nucleobase, an organic nitrogenous base with a purine skeleton. (Gene Ontology, GO_0002060))
NTMT1, NTMT2 (N-terminal protein N-methyltransferase activity; Catalysis of the transfer of a methyl group from S-adenosyl-L-methionine (AdoMet) to the alpha-amino group of the N-terminal amino or imino acid residue of a protein substrate. For example, yeast Tae1p and mammalian family member METTL11A preferentially modify the N-terminal residue of substrates with the N-terminal sequence X-Pro-Lys, where X can be Pro, Ala, or Ser. (Gene Ontology, GO_0071885))
GLYAT, GLYATL2, GLYATL3 (glycine N-acyltransferase activity; Catalysis of the reaction: acyl-CoA + glycine = CoA + N-acylglycine. (Gene Ontology, GO_0047961))
OPLAH (5-oxoprolinase (ATP-hydrolyzing) activity; Catalysis of the reaction: 5-oxo-L-proline + ATP + 2 H(2)O = L-glutamate + ADP + 2 H(+) + phosphate. (Gene Ontology, GO_0017168))
ACOD1 (aconitate decarboxylase activity; Catalysis of the reaction: cis-aconitate + H(+) = CO(2) + itaconate. (Gene Ontology, GO_0047613))
MOCS1 (cyclic pyranopterin monophosphate synthase activity; Catalysis of the reaction GTP = cyclic pyranopterin phosphate + diphosphate. (Gene Ontology, GO_0061597))
COASY (pantetheine-phosphate adenylyltransferase activity; Catalysis of the reaction: ATP + pantetheine 4'-phosphate = 3'-dephospho-CoA + diphosphate. (Gene Ontology, GO_0004595))
BIRC5, NUDT16, PML (cobalt ion binding; Interacting selectively and non-covalently with a cobalt (Co) ion. (Gene Ontology, GO_0050897))
DCLRE1A, DCLRE1B, DPEP1, MBLAC2 (beta-lactamase activity)
PGAM2, PGAM4 (phosphoglycerate mutase activity; Catalysis of the reaction: 2-phospho-D-glycerate = 3-phospho-D-glycerate. (Gene Ontology, GO_0004619))
AADAT (methionine-glyoxylate transaminase activity)
ABO (glycoprotein-fucosylgalactoside alpha-N-acetylgalactosaminyltransferase activity; Catalysis of the reaction: UDP-N-acetyl-D-galactosamine + glycoprotein-alpha-L-fucosyl-(1,2)-D-galactose = UDP + glycoprotein-N-acetyl-alpha-D-galactosaminyl-(1,3)-(alpha-L-fucosyl-(1,2))-D-galactose. (Gene Ontology, GO_0004380))
CHST10 (HNK-1 sulfotransferase activity; Catalysis of the synthesis of the HKK-1 carbohydrate epitope; adds a sulfate group to a precursor, GlcA-beta-(1->3)-Gal-beta-(1->4)-GlcNAc-beta-(1->R), forming sulfo-3GlcA-beta-(1->3)-Gal-beta-(1->4)-GlcNAc-beta-(1->R). (Gene Ontology, GO_0016232))
EXTL2 (alpha-1,4-N-acetylgalactosaminyltransferase activity; Catalysis of the transfer of an N-acetylgalactosaminyl residue from UDP-N-acetyl-galactosamine to an acceptor molecule, forming an alpha-1,4 linkage. (Gene Ontology, GO_0035248))
LPAR1, LPAR4, LPAR6 (lysophosphatidic acid receptor activity; Combining with the phospholipid derivative lysophosphatidic acid, and transmitting the signal across the membrane by activating an associated G-protein. (Gene Ontology, GO_0070915))
RXRA, TCF7L1, VDR (vitamin D response element binding; Interacting selectively and non-covalently with the vitamin D response element (VDRE), a short sequence with dyad symmetry found in the promoters of some of the cellular immediate-early genes, regulated by serum. (Gene Ontology, GO_0070644))
PRDX1, PRDX2, PRDX3, PRDX4, PRDX5 (thioredoxin-dependent peroxiredoxin activity)
SUCLG1, SUCLG2 (succinate-CoA ligase (GDP-forming) activity; Catalysis of the reaction: GTP + succinate + CoA = GDP + succinyl-CoA + phosphate. (Gene Ontology, GO_0004776))
PTGR1 (13-lipoxin reductase activity)
PON1, PON2, PON3 (lactonohydrolase activity)
GH1, PRL (prolactin receptor binding; Interacting selectively and non-covalently with the prolactin receptor. (Gene Ontology, GO_0005148))
DAG1, LACRT, PXDN, SHH, SLIT2 (laminin-1 binding; Interacting selectively and non-covalently with laminin-1, a glycoprotein trimer with the subunit composition alpha1, beta1, gamma1. (Gene Ontology, GO_0043237))
TRMO, TRMT10C, TRMT61B (tRNA (adenine) methyltransferase activity; Catalysis of the reaction: S-adenosyl-L-methionine + tRNA = S-adenosyl-L-homocysteine + tRNA containing methyladenine. (Gene Ontology, GO_0016426))
MFSD8 (fluoride channel activity)
PPARD (linoleic acid binding; Interacting selectively and non-covalently with linoleic acid, the 18-carbon unsaturated fatty acid (9Z,12Z)-octadeca-9,12-dienoic acid. (Gene Ontology, GO_0070539))
COLEC12, NOL9 (polynucleotide 5'-hydroxyl-kinase activity; Catalysis of the reaction: NTP + 5'-dephosphopolynucleotide = NDP + 5'-phosphopolynucleotide. The polynucleotide may be DNA or RNA. (Gene Ontology, GO_0051731))
TPI1 (methylglyoxal synthase activity)
